positive regulation of cardiac muscle hypertrophy in response to stress (GO:1903244)
Rattus norvegicus, miEAA, GO Annotations indirect mature

microRNAs (2):
rno-miR-26b-5p rno-miR-499-5p
